# Mural cells, Heart

Organism: Mus musculus
Source: singleCellBase
Tissue: Heart

Markers, PMID 30912746 (2):
Pdgfrb, Cspg4

Papers: Single-cell expression profiling reveals dynamic flux of cardiac stromal, vascular and immune cells in health and injury
